Organism: Saccharomyces cerevisiae
Source: TFLink, small-scale evidence

Targets (7):
- YAP1 (DNA-binding transcription factor YAP1): reverse transcription pcr [Yeastract]; PMID 18086556, 24170807
- FLR1 (Flr1p): array technology/partial DNA sequence identification by hybridization,chromatin immunoprecipitation assay,reverse transcription pcr,tag visualisation by enzyme assay [Yeastract]; PMID 20938527, 24532717, 22137896, 14512416, 11909958, 18086556 and 2 more
- RPN4 (stress-regulated transcription factor RPN4): full identification by RNA sequencing,reverse transcription pcr [Yeastract]; PMID 29208650, 18086556, 24170807
- PDR3 (drug-responsive transcription factor PDR3): chromatin immunoprecipitation assay,reverse transcription pcr [Yeastract]; PMID 24532717, 18086556, 24170807
- YOR1 (ATP-binding cassette transporter YOR1): array technology/partial DNA sequence identification by hybridization,chromatin immunoprecipitation assay,northern blot,reverse transcription pcr [Yeastract]; PMID 24532717, 14512416, 11909958, 15145054, 9767597, 23545261 and 1 more
- SNQ2 (ATP-binding cassette transporter SNQ2): array technology/partial DNA sequence identification by hybridization,chromatin immunoprecipitation assay,full identification by RNA sequencing,northern blot,reverse transcription pcr [Yeastract]; PMID 24532717, 14512416, 11909958, 20385592, 15145054, 9767597 and 4 more
- AZR1 (azole transporter): array technology/partial DNA sequence identification by hybridization,chromatin immunoprecipitation assay,reverse transcription pcr [Yeastract]; PMID 24532717, 14512416, 11909958, 19915041, 23545261, 24170807

Transcription factor: YRR1 (Yrr1p)
